pheochromocytoma/paraganglioma syndrome 7
Caenorhabditis elegans, Alliance of Genome Resources disease annotations

A paraganglioma characterized by the development of neuroendocrine neoplasms, known as paragangliomas that has material_basis_in heterozygous mutation in the DLST gene on chromosome 14q24.

Identifier: DOID:0061222
Synonyms: DLST-RELATED CONDITION; Paragangliomas 7; PGL7; PPGL7
Parent terms: is a Hereditary Paraganglioma-Pheochromocytoma Syndromes
Evidence codes: IEA electronic annotation

Associated genes (1):
- dlst-1 (Dihydrolipoyllysine-residue succinyltransferase component of 2-oxoglutarate dehydrogenase complex, mitochondrial): implicated via orthology, IEA based on DLST (Hsa)
